# RCOR3 (REST corepressor 3)

Organism: Homo sapiens
Source: ChIP-Atlas target genes
Method: ChIP-seq peaks within 1 kb of the transcription start site, averaged over public experiments; at most 1,000 genes are listed

Genes ranked by mean peak score (17):
MTRNR2L8 MTRNR2L2 RGPD2 RGPD1 GET4 LAMP1 WASHC2C AMDHD2 MCOLN1 MTRNR2L9 CLCN7 UCKL1 AP5Z1 COLEC11 WASHC2A HEXA BAX
